microRNA set: PPP6R3
Species: Homo sapiens
Database: miEAA, miRTarBase mature

microRNAs (66):
- hsa-miR-214-3p
- hsa-miR-103a-3p
- hsa-miR-34a-5p
- hsa-miR-624-3p
- hsa-miR-4696
- hsa-miR-615-3p
- hsa-miR-32-3p
- hsa-miR-548ao-5p
- hsa-miR-1273h-3p
- hsa-miR-16-5p
- hsa-miR-3666
- hsa-miR-106b-5p
- hsa-miR-552-5p
- hsa-miR-15b-5p
- hsa-miR-548t-5p
- hsa-miR-548az-5p
- hsa-miR-759
- hsa-miR-130a-3p
- hsa-miR-519a-3p
- hsa-miR-6866-3p
- hsa-miR-5585-5p
- hsa-miR-542-3p
- hsa-miR-2467-3p
- hsa-miR-106a-5p
- hsa-miR-4780
- hsa-miR-548n
- hsa-miR-107
- hsa-miR-20a-5p
- hsa-miR-6841-3p
- hsa-miR-4519
- hsa-miR-5586-3p
- hsa-miR-3944-5p
- hsa-miR-3678-3p
- hsa-miR-6780b-3p
- hsa-miR-17-5p
- hsa-miR-93-5p
- hsa-miR-188-5p
- hsa-miR-652-5p
- hsa-miR-4704-3p
- hsa-miR-301a-3p
- hsa-miR-4295
- hsa-miR-424-5p
- hsa-miR-548ax
- hsa-miR-6838-5p
- hsa-miR-454-3p
- hsa-miR-761
- hsa-miR-519c-3p
- hsa-miR-4291
- hsa-miR-15a-5p
- hsa-miR-526b-3p
- hsa-miR-497-5p
- hsa-miR-3619-5p
- hsa-miR-5190
- hsa-miR-519d-3p
- hsa-miR-3174
- hsa-miR-130b-3p
- hsa-miR-195-5p
- hsa-miR-301b-3p
- hsa-miR-4264
- hsa-miR-2277-3p
- hsa-miR-922
- hsa-miR-519b-3p
- hsa-miR-7854-3p
- hsa-miR-20b-5p
- hsa-miR-623
- hsa-miR-1909-5p
